urocanate hydratase activity
Canis lupus familiaris, Gene Ontology annotations

Catalysis of the reaction: 4-imidazolone-5-propanoate + H+ = trans-urocanate + H2O.

Identifier: GO:0016153
Parent terms: is a hydro-lyase activity
Aspect: molecular function
Evidence codes: IBA biological aspect of ancestor; IEA electronic annotation

Genes annotated directly (1):
- UROC1 (urocanate hydratase 1): enables, IEA; IBA
